Organism: Macaca mulatta
Source: Gene Ontology annotations
Aspect: biological process
Evidence codes: IBA biological aspect of ancestor; IEA electronic annotation

Genes annotated directly (3):
- BTLA (B and T lymphocyte associated): involved in, IBA; IEA
- FPR2 (formyl peptide receptor 2): involved in, IEA
- KLRC2 (killer cell lectin like receptor C2): involved in, IEA

Genes annotated directly: involved in, IBA (4):
VAV2 CD40 VAV3 VAV1

Further genes annotated to more specific terms (203):
LYN, CLEC2D, CTLA4, NCR1, THY1, PIK3AP1, LILRA2, LILRA3, MOG, GP6, FCGR2A, KIR3DL21, BTNL8, WNK1, PIGR, SRC, SKAP1, FCER2, CHUK, BLK, TNIP2, EIF2B5, A0A5F7ZC60, AP3B1, BCL2,
NCR3, TLR4, KHDRBS1, TLR5, FCAR, TEC, CD28, EIF2B3, FCGR1A, RNF31, C5AR1, TYROBP, SPPL3, PTPRC, LOC723030, RC3H2, C5AR2, A0A5F7ZC84, KIT, THEMIS, HCK, IRF3, LILRB1, LAX1, RGCC,
FPR1, CR2, SYK, LOC100429193, CD3D, LILRB3, CD19, PLEKHA1, A0A1D5QFT2, MS4A1, GATA3, RBCK1, FPR3, BAG6, MAPK8, FGR, CD3G, LOC692338, RFTN1, BLNK, CLEC2A, TRAF6, PLCG1, CD247, ERMAP,
ECSIT, PAK1, UBE2N, PAK3, KIR3DL12, EIF2B2, CLEC2B, SIVA1, LAT, LOC697527, C3AR1, PDE4D, YES1, LY96, PRKCE, DENND1B, PAK2, LOC695256, FCER1A, RIPK2, CLEC12B, ZC3H12A, PLCG2, TNFRSF21, SH2B2,
LBP, FYB2, PTPN22, NR4A3, LOC106996466, HHLA2, PDE4B, CD3E, MAPK10, MAP3K7, CLEC6A, KLRC1, LOC100424418, CD38, CD276, GPR33, GRB2, LILRA5, EP300, CREBBP, CR1, KIR3DL0, NMI, ZAP70, FYN,
RC3H1, NFAM1, NFATC2, C3, CD14, SOS1, KIR3DL2, A0A1D5RJZ6, LOC712405, LIME1, TBK1, TNIP3, MALT1, NXPE3, CD4, VTCN1, NOS2, CLEC7A, OAS1, PRKCB, SCIMP, THEMIS2, PRKD2, IRAK2, EIF2B4,
RELA, KIR2DL4, TICAM1, IFNG, LAT2, CD33, MYD88, RAB11FIP2, BTN3A3, LOC695533, FCER1G, FFAR2, TRAF3, KLHL6, EIF2B1, PDGFRA, F6S178, BTK, LILRA1, BCAR1, FER, CD8A, MYO1G, BCL10, TLR2,
NFKBIA, FYB1, NFKB1, LCP2, LILRAB, FCHO1, KLRD1, LCK, CD79B, FCGR3, TRIL, NCKAP1L, AKT1, MBL2, ICOSLG, CD79A, BMX, CMKLR1, LOC696069, TIRAP, ITK, IRAK1, A0A5F7ZLK6, GPLD1, SLC39A6,
BTN1A1, PRAM1, MAPK9

GO term: immune response-regulating cell surface receptor signaling pathway
The series of molecular signals initiated by an extracellular ligand binding to a receptor on the surface of the target cell capable of activating, perpetuating, or inhibiting an immune response.
Identifier: GO:0002768
Synonyms: immune response-regulating cell surface receptor signalling pathway
Parent terms: is a immune response-regulating signaling pathway; is a cell surface receptor signaling pathway
Child terms with annotated genes: immune response-activating cell surface receptor signaling pathway (172); immune response-inhibiting cell surface receptor signaling pathway (25); Fc receptor signaling pathway (25)
